Organism: Homo sapiens
Source: TFLink, small-scale evidence

Targets (1):
- BMP4 (bone morphogenetic protein 4): inferred by curator [TRRUST]; PMID 17873379, 29087512

Transcription factor: FOXL1 (forkhead box L1)
